Organism: Homo sapiens
Source: Harmonizome dataset HMDB Metabolites of Enzymes
Set type: metabolite
Association: protein-metabolite associations by manual literature curation
Measurement: association by literature curation

Genes (34):
- MTTP (microsomal triglyceride transfer protein)
- LIPG (lipase G, endothelial type)
- P4HB (prolyl 4-hydroxylase subunit beta)
- CEL (carboxyl ester lipase)
- PNLIP (pancreatic lipase)
- MOGAT1 (monoacylglycerol O-acyltransferase 1)
- LIPC (lipase C, hepatic type)
- APOE (apolipoprotein E)
- LIPF (lipase F, gastric type)
- APOA1 (apolipoprotein A1)
- PNPLA4 (patatin like domain 4, phospholipase and triacylglycerol lipase)
- CETP (cholesteryl ester transfer protein)
- APOB (apolipoprotein B)
- CPT2 (carnitine palmitoyltransferase 2)
- PLB1 (phospholipase B1)
- APOA5 (apolipoprotein A5)
- APOC3 (apolipoprotein C3)
- DGAT1 (diacylglycerol O-acyltransferase 1)
- DGAT2 (diacylglycerol O-acyltransferase 2)
- LIPA (lipase A, lysosomal acid type)
- LPL (lipoprotein lipase)
- PNPLA3 (patatin like domain 3, 1-acylglycerol-3-phosphate O-acyltransferase)
- CPT1A (carnitine palmitoyltransferase 1A)
- MGLL (monoglyceride lipase)
- PNLIPRP2 (pancreatic lipase related protein 2 (gene/pseudogene))
- CPT1B (carnitine palmitoyltransferase 1B)
- CES1 (carboxylesterase 1)
- APOA4 (apolipoprotein A4)
- SLC27A1 (solute carrier family 27 member 1)
- LIPE (lipase E, hormone sensitive type)
- MOGAT2 (monoacylglycerol O-acyltransferase 2)
- MOGAT3 (monoacylglycerol O-acyltransferase 3)
- CD36 (CD36 molecule (CD36 blood group))
- PNLIPRP1 (pancreatic lipase related protein 1)

Gene list: TG(16:1(9Z)/18:2(9Z,12Z)/20:3n6)
Link: http://www.hmdb.ca/metabolites/HMDB48753
